Estrogen receptor transcription factor targets
Homo sapiens, Enrichr library BioPlanet 2019

Set type: genes taking part in a curated pathway
Resource: https://tripod.nih.gov/bioplanet/

Genes (26):
- CARM1 (coactivator associated arginine methyltransferase 1)
- CREBBP (CREB binding lysine acetyltransferase)
- CTBP1 (C-terminal binding protein 1)
- DBT (dihydrolipoamide branched chain transacylase E2)
- DDX5 (DEAD-box helicase 5)
- ESR1 (estrogen receptor 1)
- ESR2 (estrogen receptor 2)
- HDAC3 (histone deacetylase 3)
- MED1 (mediator complex subunit 1)
- NCOA1 (nuclear receptor coactivator 1)
- NCOA2 (nuclear receptor coactivator 2)
- NCOA3 (nuclear receptor coactivator 3)
- NCOR1 (nuclear receptor corepressor 1)
- NCOR2 (nuclear receptor corepressor 2)
- NR0B1 (nuclear receptor subfamily 0 group B member 1)
- NR0B2 (nuclear receptor subfamily 0 group B member 2)
- NRIP1 (nuclear receptor interacting protein 1)
- PGR (progesterone receptor)
- PHB2 (prohibitin 2)
- PPARGC1A (PPARG coactivator 1 alpha)
- PPARGC1B (PPARG coactivator 1 beta)
- SMARCA4 (SWI/SNF related BAF chromatin remodeling complex subunit ATPase 4)
- SPEN (spen family transcriptional repressor)
- SRA1 (steroid receptor RNA activator 1)
- TAF5L (TATA-box binding protein associated factor 5 like)
- TAF6L (TATA-box binding protein associated factor 6 like)
